lung vasculature development
Homo sapiens, Harmonizome dataset GO Biological Process Annotations 2015

The biological process whose specific outcome is the progression of a lung vasculature from an initial condition to its mature state. This process begins with the formation of the lung vasculature and ends with the mature structure. The lung vasculature is composed of the tubule structures that carry blood or lymph in the lungs. (Gene Ontology, GO_0060426)

Link: http://amigo.geneontology.org/amigo/term/GO:0060426
Set type: biological process

Genes (8):
- ERRFI1 (ERBB receptor feedback inhibitor 1)
- FOXF1 (forkhead box F1)
- ID1 (inhibitor of DNA binding 1)
- IFT88 (intraflagellar transport 88)
- IGF1 (insulin like growth factor 1)
- LIF (LIF interleukin 6 family cytokine)
- STRA6 (signaling receptor and transporter of retinol STRA6)
- TCF21 (transcription factor 21)
